# Hnf4a (hepatic nuclear factor 4, alpha)

Organism: Mus musculus
Source: TransmiR v3, ChIP-seq

Level 1: binding at a predicted promoter (289):
mmu-let-7f-2, mmu-let-7k, mmu-mir-101c, mmu-mir-106b, mmu-mir-10a, mmu-mir-1191a, mmu-mir-1191b, mmu-mir-1195, mmu-mir-1197, mmu-mir-12178, mmu-mir-12180, mmu-mir-12181, mmu-mir-12182, mmu-mir-12185, mmu-mir-12186, mmu-mir-12188, mmu-mir-12189, mmu-mir-12191, mmu-mir-12192, mmu-mir-12193, mmu-mir-12194, mmu-mir-12196, mmu-mir-12197, mmu-mir-12201, mmu-mir-12202,
mmu-mir-12203, mmu-mir-12205, mmu-mir-12206, mmu-mir-122b, mmu-mir-1231, mmu-mir-1247, mmu-mir-125b-2, mmu-mir-126a, mmu-mir-126b, mmu-mir-1271, mmu-mir-130a, mmu-mir-132, mmu-mir-135b, mmu-mir-137, mmu-mir-138-2, mmu-mir-141, mmu-mir-17, mmu-mir-185, mmu-mir-187, mmu-mir-188, mmu-mir-18a, mmu-mir-1900, mmu-mir-1901, mmu-mir-1902, mmu-mir-1903,
mmu-mir-1906-1, mmu-mir-192, mmu-mir-1932, mmu-mir-1934, mmu-mir-194-2, mmu-mir-1941, mmu-mir-1945, mmu-mir-1946b, mmu-mir-195a, mmu-mir-1961, mmu-mir-196a-1, mmu-mir-1970b, mmu-mir-1970c, mmu-mir-1981, mmu-mir-1982, mmu-mir-19a, mmu-mir-19b-1, mmu-mir-200c, mmu-mir-203b, mmu-mir-204, mmu-mir-20a, mmu-mir-211, mmu-mir-212, mmu-mir-218-2, mmu-mir-219a-1,
mmu-mir-21c, mmu-mir-25, mmu-mir-290b, mmu-mir-292b, mmu-mir-297a-2, mmu-mir-297a-3, mmu-mir-297a-4, mmu-mir-297b, mmu-mir-297c, mmu-mir-299a, mmu-mir-29a, mmu-mir-29b-1, mmu-mir-3059, mmu-mir-3065, mmu-mir-3069, mmu-mir-3073b, mmu-mir-3074-1, mmu-mir-3074-2, mmu-mir-3079, mmu-mir-3083, mmu-mir-3083b, mmu-mir-3086, mmu-mir-3089, mmu-mir-3092, mmu-mir-3099,
mmu-mir-3102, mmu-mir-3113, mmu-mir-323, mmu-mir-329, mmu-mir-342, mmu-mir-3473c, mmu-mir-350, mmu-mir-3572, mmu-mir-362, mmu-mir-365-2, mmu-mir-379, mmu-mir-380, mmu-mir-3965, mmu-mir-3967, mmu-mir-3968, mmu-mir-411, mmu-mir-466a, mmu-mir-466b-1, mmu-mir-466b-2, mmu-mir-466b-3, mmu-mir-466b-4, mmu-mir-466b-5, mmu-mir-466b-6, mmu-mir-466b-7, mmu-mir-466b-8,
mmu-mir-466c-1, mmu-mir-466c-2, mmu-mir-466c-3, mmu-mir-466d, mmu-mir-466e, mmu-mir-466f-1, mmu-mir-466f-2, mmu-mir-466f-3, mmu-mir-466g, mmu-mir-466h, mmu-mir-466l, mmu-mir-466m, mmu-mir-466n, mmu-mir-466o, mmu-mir-466p, mmu-mir-467a-1, mmu-mir-467a-10, mmu-mir-467a-2, mmu-mir-467a-3, mmu-mir-467a-4, mmu-mir-467a-5, mmu-mir-467a-6, mmu-mir-467a-7, mmu-mir-467a-8, mmu-mir-467a-9,
mmu-mir-467b, mmu-mir-467c, mmu-mir-467d, mmu-mir-467e, mmu-mir-467h, mmu-mir-483, mmu-mir-484, mmu-mir-486a, mmu-mir-497a, mmu-mir-497b, mmu-mir-500, mmu-mir-501, mmu-mir-5100, mmu-mir-5104b, mmu-mir-5107, mmu-mir-5112, mmu-mir-5113, mmu-mir-5114, mmu-mir-5119, mmu-mir-5126, mmu-mir-5129, mmu-mir-5135, mmu-mir-532, mmu-mir-5615-1, mmu-mir-5615-2,
mmu-mir-5620, mmu-mir-5621, mmu-mir-5626, mmu-mir-5627, mmu-mir-592, mmu-mir-599, mmu-mir-6236, mmu-mir-6241, mmu-mir-6339, mmu-mir-6347, mmu-mir-6349, mmu-mir-6369, mmu-mir-6372, mmu-mir-6383, mmu-mir-6386, mmu-mir-6390, mmu-mir-6392, mmu-mir-6396, mmu-mir-6397, mmu-mir-6415, mmu-mir-6546, mmu-mir-669a-1, mmu-mir-669a-10, mmu-mir-669a-11, mmu-mir-669a-12,
mmu-mir-669a-2, mmu-mir-669a-3, mmu-mir-669a-4, mmu-mir-669a-5, mmu-mir-669a-6, mmu-mir-669a-7, mmu-mir-669a-8, mmu-mir-669a-9, mmu-mir-669b, mmu-mir-669c, mmu-mir-669d, mmu-mir-669d-2, mmu-mir-669e, mmu-mir-669f, mmu-mir-669g, mmu-mir-669h, mmu-mir-669i, mmu-mir-669j, mmu-mir-669k, mmu-mir-669l, mmu-mir-669m-1, mmu-mir-669m-2, mmu-mir-669o, mmu-mir-669p-1, mmu-mir-669p-2,
mmu-mir-6769b, mmu-mir-681, mmu-mir-688, mmu-mir-6899, mmu-mir-690, mmu-mir-6918, mmu-mir-6939, mmu-mir-6941, mmu-mir-6948, mmu-mir-695, mmu-mir-6969, mmu-mir-6987, mmu-mir-6991, mmu-mir-6995, mmu-mir-7004, mmu-mir-701, mmu-mir-7012, mmu-mir-7020, mmu-mir-7023, mmu-mir-7040, mmu-mir-7047, mmu-mir-7048, mmu-mir-7054, mmu-mir-7056, mmu-mir-7064,
mmu-mir-7076, mmu-mir-7085, mmu-mir-7086, mmu-mir-7116, mmu-mir-718, mmu-mir-7213, mmu-mir-7226, mmu-mir-7234, mmu-mir-7235, mmu-mir-7240, mmu-mir-758, mmu-mir-762, mmu-mir-763, mmu-mir-7650, mmu-mir-7654, mmu-mir-7660, mmu-mir-7666, mmu-mir-7670, mmu-mir-7671, mmu-mir-7681, mmu-mir-7684, mmu-mir-7689, mmu-mir-770, mmu-mir-8091, mmu-mir-8092,
mmu-mir-8099-1, mmu-mir-8105, mmu-mir-8109, mmu-mir-8110, mmu-mir-8111, mmu-mir-8120, mmu-mir-875, mmu-mir-9-2, mmu-mir-92a-1, mmu-mir-92b, mmu-mir-93, mmu-mir-9718, mmu-mir-9768, mmu-mir-98

Level 2: binding at a promoter supported by high-throughput data (433):
mmu-mir-7075, mmu-mir-1960, mmu-mir-6944, mmu-mir-6902, mmu-mir-5101, mmu-mir-1938, mmu-mir-1927, mmu-mir-6914, mmu-mir-30c-2, mmu-mir-7063, mmu-mir-6405, mmu-mir-1843b, mmu-mir-7030, mmu-mir-7081, mmu-mir-7089, mmu-mir-6538, mmu-mir-140, mmu-let-7i, mmu-mir-7017, mmu-mir-6984, mmu-mir-8093, mmu-mir-7049, mmu-mir-1933, mmu-mir-6353, mmu-mir-31,
mmu-mir-3547, mmu-mir-5709, mmu-mir-7678, mmu-mir-26a-1, mmu-mir-6968, mmu-mir-697, mmu-mir-101b, mmu-mir-3076, mmu-mir-378a, mmu-mir-6934, mmu-mir-3087, mmu-mir-7647, mmu-mir-3058, mmu-mir-1948, mmu-mir-598, mmu-mir-7687, mmu-mir-1894, mmu-mir-7073, mmu-mir-5625, mmu-mir-152, mmu-mir-2861, mmu-mir-8094, mmu-mir-3473g, mmu-mir-7668, mmu-mir-3064,
mmu-mir-346, mmu-mir-6919, mmu-mir-3082, mmu-mir-6931, mmu-mir-6971, mmu-mir-1249, mmu-mir-1967, mmu-mir-1942, mmu-mir-7050, mmu-mir-1958, mmu-mir-30c-1, mmu-mir-7003, mmu-mir-7034, mmu-mir-7078, mmu-mir-6940, mmu-mir-5710, mmu-mir-149, mmu-mir-219c, mmu-mir-6904, mmu-mir-1931, mmu-let-7b, mmu-mir-7117, mmu-mir-7653, mmu-mir-6399, mmu-mir-686,
mmu-mir-7037, mmu-mir-7667, mmu-mir-702, mmu-mir-30d, mmu-mir-6928, mmu-mir-7212, mmu-mir-6979, mmu-mir-7090, mmu-mir-322, mmu-mir-6418, mmu-mir-6911, mmu-mir-7682, mmu-mir-148a, mmu-mir-7016, mmu-mir-6937, mmu-mir-721, mmu-mir-707, mmu-mir-6936, mmu-let-7f-1, mmu-mir-5131, mmu-mir-5124a, mmu-mir-761, mmu-mir-6407, mmu-mir-21a, mmu-mir-7664,
mmu-let-7g, mmu-mir-709, mmu-mir-1968, mmu-mir-7663, mmu-mir-24-2, mmu-mir-23a, mmu-mir-1966, mmu-mir-30a, mmu-mir-27b, mmu-mir-6973b, mmu-mir-1947, mmu-mir-6972, mmu-mir-6927, mmu-mir-151, mmu-mir-503, mmu-mir-7236, mmu-mir-7036b, mmu-mir-331, mmu-mir-7652, mmu-mir-6966, mmu-mir-3105, mmu-mir-3618, mmu-mir-6999, mmu-mir-193a, mmu-mir-8114,
mmu-mir-7065, mmu-mir-664, mmu-mir-7661, mmu-mir-7665, mmu-mir-3473d, mmu-mir-6988, mmu-mir-7243, mmu-mir-6905, mmu-mir-8097, mmu-mir-375, mmu-mir-6943, mmu-mir-125a, mmu-mir-6901, mmu-mir-7673, mmu-mir-6374, mmu-mir-692-1, mmu-mir-3095, mmu-mir-677, mmu-mir-3075, mmu-mir-7069, mmu-mir-128-1, mmu-mir-351, mmu-mir-26b, mmu-mir-193b, mmu-mir-5618,
mmu-mir-877, mmu-mir-6896, mmu-mir-7659, mmu-mir-7675, mmu-mir-7033, mmu-mir-3473a, mmu-mir-1956, mmu-mir-1199, mmu-mir-1668, mmu-mir-744, mmu-mir-7008, mmu-mir-5122, mmu-mir-6958, mmu-mir-29b-2, mmu-mir-207, mmu-mir-139, mmu-mir-6954, mmu-mir-103-2, mmu-mir-6920, mmu-mir-760, mmu-mir-546, mmu-mir-3960, mmu-mir-7057, mmu-mir-5624, mmu-mir-450a-2,
mmu-mir-8108, mmu-mir-3108, mmu-mir-708, mmu-mir-3098, mmu-mir-1893, mmu-mir-215, mmu-mir-5046, mmu-mir-7000, mmu-mir-705, mmu-mir-7011, mmu-mir-1943, mmu-mir-450a-1, mmu-mir-1896, mmu-mir-1192, mmu-mir-6935, mmu-mir-7077, mmu-mir-32, mmu-mir-6930, mmu-mir-5134, mmu-mir-7015, mmu-mir-7006, mmu-mir-450b, mmu-mir-3473e, mmu-mir-320, mmu-mir-6926,
mmu-mir-700, mmu-mir-7225, mmu-mir-6921, mmu-mir-6990, mmu-mir-6962, mmu-mir-8107, mmu-mir-7115, mmu-mir-6391, mmu-mir-7055, mmu-mir-7053, mmu-mir-7651, mmu-mir-6335, mmu-mir-3061, mmu-mir-16-1, mmu-let-7a-1, mmu-let-7c-2, mmu-mir-7674, mmu-mir-22, mmu-mir-30e, mmu-mir-5132, mmu-mir-5106, mmu-mir-2137, mmu-mir-7672, mmu-mir-6998, mmu-mir-6933,
mmu-mir-6997, mmu-mir-6946, mmu-mir-6942, mmu-mir-8106, mmu-mir-8101, mmu-mir-8098, mmu-mir-6970, mmu-mir-6539, mmu-mir-5133, mmu-mir-6989, mmu-mir-1962, mmu-mir-5123, mmu-mir-3101, mmu-mir-7224, mmu-mir-3103, mmu-mir-219a-2, mmu-mir-6345, mmu-mir-5619, mmu-mir-6910, mmu-mir-29c, mmu-mir-6964, mmu-mir-6951, mmu-mir-34c, mmu-mir-6955, mmu-mir-7027,
mmu-mir-181d, mmu-mir-7001, mmu-mir-7074, mmu-mir-879, mmu-mir-6938, mmu-mir-6394, mmu-mir-3057, mmu-mir-491, mmu-mir-3109, mmu-mir-3094, mmu-mir-7082, mmu-mir-196b, mmu-mir-7083, mmu-mir-153, mmu-mir-23b, mmu-mir-6400, mmu-mir-7042, mmu-mir-103-1, mmu-mir-574, mmu-mir-3474, mmu-mir-6967-2, mmu-mir-1949, mmu-mir-7041, mmu-mir-16-2, mmu-mir-7088,
mmu-mir-361, mmu-mir-7036a, mmu-mir-1929, mmu-mir-8117, mmu-mir-34b, mmu-mir-7026, mmu-mir-678, mmu-mir-6897, mmu-mir-7032, mmu-mir-1190, mmu-mir-6916, mmu-mir-5128, mmu-mir-3535, mmu-mir-26a-2, mmu-mir-155, mmu-mir-5104, mmu-mir-3060, mmu-mir-7038, mmu-mir-542, mmu-let-7d, mmu-mir-6986, mmu-mir-7087, mmu-mir-7227, mmu-mir-7028, mmu-mir-6965,
mmu-mir-6932, mmu-mir-181c, mmu-mir-6976, mmu-mir-3073a, mmu-mir-5622, mmu-mir-719, mmu-mir-676, mmu-mir-7648, mmu-mir-7079, mmu-let-7e, mmu-mir-7658, mmu-mir-7231, mmu-mir-7662, mmu-mir-1291, mmu-mir-1955, mmu-mir-6403, mmu-mir-3067, mmu-mir-704, mmu-mir-7655, mmu-mir-203, mmu-mir-3473f, mmu-mir-2139, mmu-mir-6922, mmu-mir-802, mmu-mir-345,
mmu-mir-505, mmu-mir-6917, mmu-mir-7021, mmu-mir-6915, mmu-mir-186, mmu-mir-7013, mmu-mir-6907, mmu-mir-6953, mmu-mir-7024, mmu-mir-6978, mmu-mir-24-1, mmu-mir-7118, mmu-mir-148b, mmu-mir-101a, mmu-mir-194-1, mmu-mir-15b, mmu-mir-1907, mmu-mir-652, mmu-mir-218-1, mmu-mir-1936, mmu-mir-1843a, mmu-mir-6387, mmu-mir-7238, mmu-mir-210, mmu-mir-1839,
mmu-mir-7657, mmu-mir-3091, mmu-mir-6947, mmu-mir-340, mmu-mir-6898, mmu-mir-1892, mmu-mir-7677, mmu-mir-6959, mmu-mir-129-1, mmu-mir-6900, mmu-mir-7578, mmu-mir-1930, mmu-mir-3569, mmu-mir-99b, mmu-mir-6371, mmu-mir-8112, mmu-mir-7029, mmu-mir-7a-1, mmu-mir-7018, mmu-mir-687, mmu-mir-1950, mmu-mir-8095, mmu-mir-6963, mmu-mir-1898, mmu-mir-7061,
mmu-mir-7219, mmu-mir-693, mmu-mir-7039, mmu-mir-7022, mmu-mir-6977, mmu-mir-7052, mmu-mir-3084-2, mmu-mir-3077, mmu-mir-343, mmu-mir-5616, mmu-mir-1306, mmu-mir-3104, mmu-mir-6945, mmu-mir-326, mmu-mir-7237, mmu-mir-107, mmu-mir-6956, mmu-mir-365-1, mmu-mir-6993, mmu-mir-7019, mmu-mir-5125, mmu-mir-7068, mmu-mir-122, mmu-mir-33, mmu-mir-7009,
mmu-mir-6996, mmu-mir-7060, mmu-mir-5098, mmu-mir-7080, mmu-mir-7051, mmu-mir-6952, mmu-mir-3084-1, mmu-mir-3112, mmu-mir-7045, mmu-mir-5623, mmu-mir-6909, mmu-mir-486b, mmu-mir-6925, mmu-mir-3097, mmu-mir-6967-1, mmu-mir-339, mmu-mir-6398, mmu-mir-15a, mmu-mir-6994, mmu-mir-28a, mmu-mir-6541, mmu-mir-8104, mmu-mir-6975, mmu-mir-706, mmu-mir-8102,
mmu-mir-7031, mmu-mir-27a, mmu-mir-7071, mmu-mir-5130, mmu-mir-6908, mmu-mir-7669, mmu-mir-1b, mmu-mir-7005
